Organism: Mus musculus
Source: CellMarker 2.0
Tissue: Proximal lung endoderm
Condition: normal

Marker genes (1):
- Sox2 (SRY (sex determining region Y)-box 2): experiment (PMID 30782824)

Cell type: Progenitor cell, Proximal lung endoderm
Cell Ontology: CL:0011026
Papers: Early lineage specification defines alveolar epithelial ontogeny in the murine lung. Proceedings of the National Academy of Sciences of the United States of America 2019 (PMID 30782824)
